microRNA set: NTRK3
Species: Homo sapiens
Database: miEAA, NPInter mature

microRNAs (35):
- hsa-miR-124-3p
- hsa-miR-130b-3p
- hsa-miR-15a-3p
- hsa-miR-15b-3p
- hsa-miR-16-1-3p
- hsa-miR-1911-3p
- hsa-miR-193b-3p
- hsa-miR-199a-3p
- hsa-miR-199b-3p
- hsa-miR-204-5p
- hsa-miR-205-3p
- hsa-miR-211-5p
- hsa-miR-214-3p
- hsa-miR-297
- hsa-miR-30a-3p
- hsa-miR-30d-3p
- hsa-miR-30e-3p
- hsa-miR-3137
- hsa-miR-3149
- hsa-miR-335-3p
- hsa-miR-374b-3p
- hsa-miR-424-3p
- hsa-miR-4255
- hsa-miR-4269
- hsa-miR-4276
- hsa-miR-4302
- hsa-miR-501-3p
- hsa-miR-506-3p
- hsa-miR-567
- hsa-miR-609
- hsa-miR-615-3p
- hsa-miR-629-3p
- hsa-miR-643
- hsa-miR-675-3p
- hsa-miR-761
